GO term: adenosylhomocysteinase activity
Species: Dictyostelium discoideum
Database: Gene Ontology annotations
Description: Catalysis of the reaction: S-adenosyl-L-homocysteine + H2O = adenosine + L-homocysteine.
Identifier: GO:0004013
Parent terms: is a hydrolase activity, acting on carbon-sulfur bonds
Aspect: molecular function
Evidence codes: IBA biological aspect of ancestor; IEA electronic annotation; ISS sequence or structural similarity; TAS traceable author statement

Genes annotated directly (1):
- sahA (AdoHyc hydrolase): enables, TAS PMID:6299402; IEA; IBA; ISS PMID:3139100; 1 more
